Organism: Schizosaccharomyces pombe
Source: Gene Ontology annotations
Aspect: biological process
Evidence codes: IMP mutant phenotype

Genes annotated directly (1):
- pim1 (RCC1 family Ran GEF): involved in, IMP PMID:17476213

Further genes annotated to more specific terms (5):
asp1, cdc2, clp1, cut12, sid2

GO term: regulation of mitotic spindle elongation
Any process that modulates the frequency, rate or extent of the cell cycle process in which the distance is lengthened between poles of the mitotic spindle.
Identifier: GO:0032888
Parent terms: is a regulation of spindle elongation; part of regulation of mitotic sister chromatid segregation
Regulates: regulates mitotic spindle elongation
Child terms with annotated genes: regulation of mitotic spindle formation (spindle phase one) (1); regulation of mitotic spindle elongation (spindle phase three) (1); negative regulation of mitotic spindle elongation (1); positive regulation of mitotic spindle elongation (2)
